Compound: SCUTELLAREIN
Species: Homo sapiens
Database: Probes & Drugs

Targets (38):
- GRK6 (G protein-coupled receptor kinase 6): biochemical pActivity 5.18
- GABRA3 (gamma-aminobutyric acid type A receptor subunit alpha3): biochemical pActivity 4.92
- GABRG1 (gamma-aminobutyric acid type A receptor subunit gamma1): biochemical pActivity 4.92
- AMY1A (amylase alpha 1A): biochemical pActivity 5.02
- UGT1A1 (UDP glucuronosyltransferase family 1 member A1): biochemical pActivity 4.38
- XDH (xanthine dehydrogenase): biochemical pActivity 4.9
- EZH1 (enhancer of zeste 1 polycomb repressive complex 2 subunit): biochemical pActivity 5.06
- GABRA1 (gamma-aminobutyric acid type A receptor subunit alpha1): biochemical pActivity 4.92
- GABRD (gamma-aminobutyric acid type A receptor subunit delta): biochemical pActivity 4.92
- PKM (pyruvate kinase M1/2): biochemical pActivity 4.9
- GABRB1 (gamma-aminobutyric acid type A receptor subunit beta1): biochemical pActivity 4.92
- GABRQ (gamma-aminobutyric acid type A receptor subunit theta): biochemical pActivity 4.92
- SMYD3 (SET and MYND domain containing 3): biochemical pActivity 4.74
- GABRA5 (gamma-aminobutyric acid type A receptor subunit alpha5): biochemical pActivity 4.92
- GABRB2 (gamma-aminobutyric acid type A receptor subunit beta2): biochemical pActivity 4.92
- NSD2 (nuclear receptor binding SET domain protein 2): biochemical pActivity 5.58
- GABRG3 (gamma-aminobutyric acid type A receptor subunit gamma3): biochemical pActivity 4.92
- KMT2A (lysine methyltransferase 2A): biochemical pActivity 5.54
- AURKB (aurora kinase B): biochemical pActivity 5.41
- PTPRS (protein tyrosine phosphatase receptor type S): biochemical pActivity 6.22
- GABRA6 (gamma-aminobutyric acid type A receptor subunit alpha6): biochemical pActivity 4.92
- NEU2 (neuraminidase 2): biochemical pActivity 4.26
- GABRE (gamma-aminobutyric acid type A receptor subunit epsilon): biochemical pActivity 4.92
- GABRA4 (gamma-aminobutyric acid type A receptor subunit alpha4): biochemical pActivity 4.92
- TAS2R39 (taste 2 receptor member 39): agonist; biochemical pActivity 4.39
- GABRP (gamma-aminobutyric acid type A receptor subunit pi): biochemical pActivity 4.92
- SLCO2B1 (solute carrier organic anion transporter family member 2B1): cellular pActivity 6.46
- FBP1 (fructose-bisphosphatase 1): biochemical pActivity 4.42
- GABRB3 (gamma-aminobutyric acid type A receptor subunit beta3): biochemical pActivity 4.92
- SETD7 (SET domain containing 7, histone lysine methyltransferase): cellular pActivity 5.71
- GABRA2 (gamma-aminobutyric acid type A receptor subunit alpha2): biochemical pActivity 4.92
- GABRG2 (gamma-aminobutyric acid type A receptor subunit gamma2): biochemical pActivity 4.92
- TRPM8 (transient receptor potential cation channel subfamily M member 8): blocker; biochemical pActivity 5.77
- CYP1B1 (cytochrome P450 family 1 subfamily B member 1): biochemical pActivity 6.66
- PPARG (peroxisome proliferator activated receptor gamma): cellular pActivity 4.79
- CYP1A1 (cytochrome P450 family 1 subfamily A member 1): biochemical pActivity 5.79
- REP: biochemical pActivity 4.77
- FTO (FTO alpha-ketoglutarate dependent dioxygenase): biochemical pActivity 4.81
